Organism: Homo sapiens
Source: Human Protein Atlas

Genes (85):
APOBEC3B, ARHGAP11A, ASF1B, ASPM, AURKB, BIRC5, BRCA2, BUB1, BUB1B, CCNB2, CDC20, CDC25C, CDC45, CDC6, CDCA2, CDCA5, CDCA8, CDK1, CDT1, CENPA, CENPF, CENPM, CEP55, CKAP2L, CLSPN,
DEPDC1, DEPDC1B, DIAPH3, DLGAP5, E2F7, E2F8, ESCO2, ESPL1, EXO1, EZH2, FAM111B, GTSE1, HASPIN, HJURP, HMMR, IQGAP3, KIF11, KIF14, KIF18B, KIF20A, KIF23, KIF2C, KIFC1, KNL1, LMNB1,
MCM10, MELK, MKI67, MYBL2, NCAPG, NCAPH, NEIL3, NEK2, NUF2, NUSAP1, PBK, PCLAF, PIMREG, PKMYT1, POLQ, PRC1, PTTG1, RAD51, RAD51AP1, RAD54L, RRM2, SAPCD2, SGO1, SKA1, SKA3,
SPC25, TOP2A, TPX2, TROAP, TTK, TYMS, UBE2C, UHRF1, WDR62, ZWINT

Gene class: Colon - Mitotic cells (Colon) (cell type enriched in tissue)
